Organism: Saccharomyces cerevisiae S288C
Source: Saccharomyces Genome Database phenotype annotations

Genes whose perturbation gives this phenotype (28):
- ALG12 (dolichyl-P-Man:Man(7)GlcNAc(2)-PP-dolichol alpha-1,6-mannosyltransferase): unspecified, classical genetics, hypersensitive PMID:9335584
- ARP5 (actin-related protein ARP5): null, classical genetics PMID:18628907
- CWP2 (Cwp2p): unspecified, classical genetics, hypersensitive PMID:9335584
- ECM11 (Ecm11p): unspecified, classical genetics, hypersensitive PMID:9335584
- ECM13 (Ecm13p): unspecified, classical genetics, hypersensitive PMID:9335584
- ECM14 (putative metallocarboxypeptidase): unspecified, classical genetics, hypersensitive PMID:9335584
- ECM16 (ATP-dependent RNA helicase ECM16): unspecified, classical genetics, hypersensitive PMID:9335584
- ECM2 (Pre-mRNA-splicing factor ECM2): unspecified, classical genetics, hypersensitive PMID:9335584
- ECM27 (Ecm27p): unspecified, classical genetics, hypersensitive PMID:9335584
- ECM31 (3-methyl-2-oxobutanoate hydroxymethyltransferase): unspecified, classical genetics, hypersensitive PMID:9335584
- ECM32 (RNA helicase): unspecified, classical genetics, hypersensitive PMID:9335584
- ECM9 (Ecm9p): unspecified, classical genetics, hypersensitive PMID:9335584
- ERG4 (delta(24(24(1)))-sterol reductase): null, classical genetics PMID:18628907
- FKS1 (1,3-beta-D-glucan synthase): unspecified, classical genetics PMID:7992502
- IFM1 (translation initiation factor 2): unspecified, classical genetics, hypersensitive PMID:9335584
- KRE2 (alpha-1,2-mannosyltransferase KRE2): unspecified, classical genetics, hypersensitive PMID:9335584
- MRE11 (MRX complex nuclease subunit): unspecified, classical genetics, hypersensitive PMID:9335584
- MSN1 (Msn1p): unspecified, classical genetics, hypersensitive PMID:9335584
- NCL1 (tRNA (cytosine-C5-)-methyltransferase): null, classical genetics PMID:18628907
- PEX6 (AAA family ATPase peroxin 6): unspecified, classical genetics, hypersensitive PMID:9335584
- PGS1 (CDP-diacylglycerol--glycerol-3-phosphate 3-phosphatidyltransferase): unspecified, classical genetics, hypersensitive PMID:9335584
- RNH1 (RNA-DNA hybrid ribonuclease): unspecified, classical genetics, hypersensitive PMID:9335584
- SKI6 (exosome non-catalytic core subunit SKI6): unspecified, classical genetics, hypersensitive PMID:9335584
- SLG1 (Slg1p): unspecified, classical genetics, hypersensitive PMID:9335584
- SNF3 (glucose sensor): unspecified, classical genetics, hypersensitive PMID:9335584
- TLG2 (t-SNARE syntaxin TLG2): null, classical genetics PMID:18628907
- VAM6 (Vam6p): null, classical genetics PMID:18628907
- YCK2 (serine/threonine protein kinase YCK2): unspecified, classical genetics, hypersensitive PMID:9335584

Phenotype: resistance to chemicals: decreased (papulacandin B)
Parent terms: is a resistance to chemicals: decreased
